Disease: Incontinentia Pigmenti Achromians
Species: Homo sapiens
Database: DisGeNET, curated associations
UMLS: C0022283
Class: Congenital Abnormality

Associated genes (5):
- KRT14 (keratin 14): score 0.30; CTD; 1 papers
- MITF (melanocyte inducing transcription factor): score 0.30; CTD; 1 papers
- MPV17 (mitochondrial inner membrane protein MPV17): score 0.30; CTD; 1 papers
- MASP1 (MBL associated serine protease 1): score 0.30; CTD; 1 papers
- COLEC11 (collectin subfamily member 11): score 0.30; CTD; 1 papers
